Organism: Homo sapiens
Source: Harmonizome dataset CCLE Cell Line Gene CNV Profiles
Set type: cell line
Association: gene-cell line associations by copy number variation of gene across cell lines
Measurement: copy number variation by microarray

High copy number (11):
- GALNT10 (polypeptide N-acetylgalactosaminyltransferase 10)
- ASIC2 (acid sensing ion channel subunit 2)
- NOTCH2NLA (notch 2 N-terminal like A)
- CNTN6 (contactin 6)
- ADAM22 (ADAM metallopeptidase domain 22)
- LMX1A (LIM homeobox transcription factor 1 alpha)
- XKR6 (XK related 6)
- NBPF9 (NBPF member 9)
- OPRL1 (opioid related nociceptin receptor 1)
- CDC73 (cell division cycle 73)
- LRCH1 (leucine rich repeats and calponin homology domain containing 1)

Low copy number (539):
VPS53, MS4A12, MYCBP2, PTPRJ, CYP4F30P, CFC1, OR5M10, OR8U1, OR8J1, OR8U3, OR8H1, OR5M11, OR8K3, OR5M3, OR5M9, OR5M8, OR5T2, OR8K1, OR5T3, OR5T1, ZNF623, DISP1, USH2A, SBF2, OR8U8,
MIR514A1, MPHOSPH6, MRM3, LPA, MGC16025, CHST6, GMEB2, GEMIN4, TLCD3A, DBIL5P, GLOD4, ZC3H12C, LRFN2, PHF20L1, TIMM22, SELENOT, MIR3183, WASHC2A, SSH3, ANKRD13D, RAD9A, PPP1CA, CLCF1, TBC1D10C, FGF19,
LTO1, CCND1, NUP155, GPR152, CORO1B, RPS6KB2, CABP4, TMEM134, PTPRCAP, CDK2AP2, CABP2, CARNS1, NUDT8, DOC2GP, NDUFV1, ACY3, GSTP1, TBX10, ALDH3B2, ANKRD26P3, DPF3, RCE1, TOP6BL, LRFN4, C11orf86,
PC, GRK2, KDM2A, POLD4, SF3B2, BANF1, CATSPER1, EIF1AD, CST6, GAL3ST3, MYEOV, SART1, TSGA10IP, FGF4, B3GNT1, RIN1, BRMS1, SLC29A2, CD248, PITPNM1, AIP, ACTN3, RBM14, CCDC87, RNASEH2C,
KAT5, AP5B1, CCS, ZDHHC24, RBM4, RBM4B, RBM14-RBM4, SPTBN2, RHOD, YIF1A, CNIH2, PACS1, TMEM151A, RAB1B, KLC2, C11orf68, DRAP1, FGF3, BBS1, NPAS4, PELI3, SNX32, MRPL11, FIBP, CCDC85B,
CTSW, FOSL1, CPLANE1, MRGPRF, SYT12, DPP3, CTSF, MUS81, KCNK7, C11orf24, MRGPRD, FGF7P6, LOC100130987, TPCN2, NIPBL, CFL1, IGHMBP2, SCYL1, EHBP1L1, FAM89B, ZNRD2, ZNRD2-DT, MIR548K, FADD, FBXO28,
DEGS1, PPFIA1, CTTN, RELA, MIR4690, SIPA1, MIR4489, MAP3K11, MIR4691, NDUFS8, ALDH3B1, MRPL21, LTBP3, MALAT1, MIR612, CDC42EP2, MIR4742, WDR26, CNIH4, CAPN8, LBR, NEAT1, CCDC185, ANO1, OVOL1,
MIR320B2, TCIRG1, PCNX3, EFEMP2, KMT5B, POLA2, GAL, TESMIN, LRP5, STUM, ACBD3, LIN9, MIXL1, LEFTY1, PYCR2, LEFTY2, SDE2, NVL, IRF6, MAJIN, GPHA2, ABCB10, RNF187, DUSP5P1, NAALADL1,
SNX15, ARL2-SNX15, SAC3D1, ACTA1, NUP133, BATF2, ARL2, ZNHIT2, TM7SF2, ZFPL1, VPS51, CDCA5, CHKA, SRP9, SCGB1A1, FRMD8, TP53BP2, PLAAT5, CAPN2, AHNAK, LOC100130093, ZNF847P, JMJD4, WNT9A, SNAP47,
MIR5008, ITPKB, GUK1, PSEN2, PRSS38, GJC2, IBA57, ARF1, MRPL55, MIR3620, C1orf35, WNT3A, H3-3A, SCGB1D2, SCGB1D1, SCGB2A1, FTH1, PPP2R5B, TAF5L, SPHAR, RAB4A, CDC42BPG, TRIM17, SYVN1, MRPL49,
FAU, H2AC25, MIR4666A, H2BC26, H3-4, CATSPERH, CCSAP, SLC22A20P, EHD1, BATF3, BROX, AIDA, MIA3, FAM177B, TAF1A, HHIPL2, LINC02817, LINC00467, C1orf74, TRAF3IP3, SERTAD4-AS1, SERTAD4, HSD11B1, G0S2, UNC93B1,
MIR611, TMEM258, FEN1, URB2, NEK2, MIR664A, SNORA36B, MIR215, IARS2, MIR194-1, SNHG1, SNORD22, SLC3A2, SNORD25, SNORD27, SNORD30, SNORD26, SNORD31, SNORD29, SNORD28, POLR2G, TMEM179B, TAF6L, TMEM223, HNRNPUL2,
ZBTB3, TTC9C, HNRNPUL2-BSCL2, LYPLAL1, SLC22A9, SLC22A10, SLC25A45, TIGD3, NENF, DPF2, ASRGL1, PPP2R5A, PACC1, SNORA16B, UTP25, DUSP10, BEST1, FADS2, MIR1908, RAB3IL1, SCGB1D4, FADS1, GANAB, INTS5, UBXN1,
CSKMT, ROM1, SNORA57, UQCC3, C11ORF48, EEF1G, B3GAT3, TUT1, DTL, MIR3122, PPP6R3, LRRN4CL, BSCL2, HLX, GNG3, GARIN4, ATF3, RD3, SLC22A6, TRAF5, CHRM1, MYRF-AS1, MYRF, SLC30A1, MIR4260,
CPT1A, BPNT1, SLC30A10, WDR74, STX5, NXF1, LINC00210, COQ8A, TGFB2-AS1, RRP15, SLC22A25, CNIH3, SHANK2-AS1, RCOR3, LINC00221, MAP4K2, MEN1, RBM34, PGBD5, SLC22A11, SLC22A12, RASGRP2, PARP1, NRXN2, SNRPD2P2,
EXOC8, SPRTN, LOC149373, GNPAT, LINC01132, FADS3, CAPN1, MIR192, MIR194-2, PLAAT4, LGALS12, PLAAT2, FLVCR1-DT, TATDN3, NSL1, CYB561A3, TKFC, TMEM138, TMEM216, DAGLA, MIR4753, SPINDOC, ZFTA, RTN3, VWCE,
DDB1, EPRS1, INTS7, VASH2, ANGEL2, FLVCR1, LYPLAL1-AS1, TRIM11, SF1, CAPN9, C1orf198, ENAH, RPS6KC1, LINC01354, MIR1537, CPSF7, LRRC10B, MIR4488, SYT7, PYGM, COA6, TRIM67, FSAF1, IRF2BP2, EML3,
MTA2, DISC2, SLC22A8, B3GALNT2, MTARC1, CAMK1G, ATL3, RCOR2, MARK2, KCTD3, DNAH14, LPGAT1, MIR3664, LINC00538, PROX1, TLR5, TGFB2, MIR1182, TTC13, ARV1, FAM89A, RPS6KA4, MIR1237, TSNAX, LINC00582,
AGT, MIR4671, FAM86C2P, RPLP0P2, LYST, SAXO4, MS4A13, LINC00184, INCENP, ATG2A, TBCE, GGPS1, SYT14, ARID4B, GPR137, BAD, PPP1R14B, KCNK4, CATSPERZ, TRMT112, ESRRA, PRDX5, CCDC88B, PRPF19, SLC15A3,
ZP1, PTGDR2, CCDC86, TMEM109, TMEM132A, MS4A10, MS4A15, MS4A8, SUSD4, GNG4, KLHL6, EPHX1, COG2, CD5, ZNF678, C1orf115, AURKAP1, MS4A6E, MS4A7, MS4A5, PLCB3, FKBP2, LINC00301, MARK1, RNU5F-1,
OR4A47, FLJ42102, DHCR7, SLC22A24, NAA40, COX8A, MAP10, SDHAF2, SCGB2A2, SPDYC, FAM86C1P, KRTAP5-7, MS4A14, FLRT1, NUDT22, TRPT1, VEGFB, DNAJC4, CD6, RAB3GAP2, PLXDC2, VPS37C, NTPCR, KRTAP5-9, KRTAP5-10,
KRTAP5-8, KRTAP5-11, NADSYN1, OBSCN, MS4A6A, OR4C3, MRPL16, MIR4427, KCNK1, MAP3K21, PGA5, SMYD2, OR5AK2, OR5AK4P

Set: HS936T
